Abnormal Homeostasis MP:0001764
Mus musculus, Enrichr library MGI Mammalian Phenotype Level 4 2024

Set type: genes associated with a phenotype
Resource: http://www.informatics.jax.org/

Genes (66):
- Cnot6l (CCR4-NOT transcription complex, subunit 6-like)
- Slc39a8 (solute carrier family 39 (metal ion transporter), member 8)
- Adk (adenosine kinase)
- Alkbh7 (alkB homolog 7)
- Il6 (interleukin 6)
- Cluh (clustered mitochondria homolog)
- Ca5a (carbonic anhydrase 5A)
- Pi16 (peptidase inhibitor 16)
- Asgr2 (asialoglycoprotein receptor 2)
- Slc37a4 (solute carrier family 37 (glucose-6-phosphate transporter), member 4)
- Arid1b (AT-rich interaction domain 1B)
- Slc5a3 (solute carrier family 5 (inositol transporters), member 3)
- Cav1 (caveolin 1, caveolae protein)
- Opn3 (opsin 3)
- Qdpr (quinoid dihydropteridine reductase)
- Pcdh15 (protocadherin 15)
- Pdyn (prodynorphin)
- Adar (adenosine deaminase, RNA-specific)
- Slc19a1 (solute carrier family 19 (folate transporter), member 1)
- Foxp3 (forkhead box P3)
- Tgfb1 (transforming growth factor, beta 1)
- Crtc1 (CREB regulated transcription coactivator 1)
- INS
- Adamts2 (ADAM metallopeptidase with thrombospondin type 1 motif 2)
- Tm7sf2 (transmembrane 7 superfamily member 2)
- Lmtk3 (lemur tyrosine kinase 3)
- Comt (catechol-O-methyltransferase)
- Crh (corticotropin releasing hormone)
- Ackr1 (atypical chemokine receptor 1)
- Wwox (WW domain-containing oxidoreductase)
- Abcg2 (ATP binding cassette subfamily G member 2 (Junior blood group))
- Otc (ornithine transcarbamylase)
- Sik3 (SIK family kinase 3)
- Mgat5 (mannoside acetylglucosaminyltransferase 5)
- Slc6a19 (solute carrier family 6 (neurotransmitter transporter), member 19)
- Tbc1d1 (TBC1 domain family, member 1)
- Adck2 (aarF domain containing kinase 2)
- Pigr (polymeric immunoglobulin receptor)
- G6pc1 (glucose-6-phosphatase catalytic subunit 1)
- Galk1 (galactokinase 1)
- Mgat5b (mannoside acetylglucosaminyltransferase 5, isoenzyme B)
- Nos2 (nitric oxide synthase 2, inducible)
- CYP2B6
- Bcat2 (branched chain aminotransferase 2, mitochondrial)
- Il10 (interleukin 10)
- Kmo (kynurenine 3-monooxygenase)
- Mbd2 (methyl-CpG binding domain protein 2)
- Slc2a8 (solute carrier family 2, (facilitated glucose transporter), member 8)
- Maf1 (MAF1 homolog, negative regulator of RNA polymerase III)
- Egr1 (early growth response 1)
- Cltrn (collectrin, amino acid transport regulator)
- Man2b1 (mannosidase 2, alpha B1)
- Abcc1 (ATP-binding cassette, sub-family C member 1)
- Aldh1l1 (aldehyde dehydrogenase 1 family, member L1)
- Degs1 (delta 4-desaturase, sphingolipid 1)
- Pnpla2 (patatin-like phospholipase domain containing 2)
- Arg1 (arginase, liver)
- Ace (angiotensin I converting enzyme)
- Sirt5 (sirtuin 5)
- Pygl (liver glycogen phosphorylase)
- Bco2 (beta-carotene oxygenase 2)
- Slc25a32 (solute carrier family 25, member 32)
- Zbtb22 (zinc finger and BTB domain containing 22)
- Cnnm2 (cyclin M2)
- Cd36 (CD36 molecule)
- Tpi1 (triosephosphate isomerase 1)
